GOBP_HYPERSENSITIVITY
Homo sapiens, MSigDB 2026.2.Hs, GO biological process

hypersensitivity

Exact source: GO:0002524

Members (16):
IGHE, FUT7, FCER1A, FCGR2C, FCGR3B, CCR7, FCGR1A, FCGR3A, FCGR2B, IGHG1, FCGR1BP, GATA3, HLA-E, BTK, ZP3, FCGR2A
